Set: aplasia/hypoplasia involving the pelvis
Species: Homo sapiens
Database: Harmonizome dataset HPO Gene-Disease Associations
Link: http://compbio.charite.de/hpoweb/showterm?id=HP:0009103
Set type: phenotype
Association: gene-phenotype associations by mapping disease genes to disease phenotypes
Measurement: association by data aggregation

Genes (32):
- ABCC9 (ATP binding cassette subfamily C member 9)
- B3GALT6 (beta-1,3-galactosyltransferase 6)
- BMPR1B (bone morphogenetic protein receptor type 1B)
- CANT1 (calcium activated nucleotidase 1)
- CHST3 (carbohydrate sulfotransferase 3)
- COL11A2 (collagen type XI alpha 2 chain)
- COL2A1 (collagen type II alpha 1 chain)
- COMP (cartilage oligomeric matrix protein)
- CTC1 (CST telomere replication complex component 1)
- CUL7 (cullin 7)
- ERCC6 (ERCC excision repair 6, chromatin remodeling factor)
- ERCC8 (ERCC excision repair 8, CSA ubiquitin ligase complex subunit)
- FGFR3 (fibroblast growth factor receptor 3)
- IDUA (alpha-L-iduronidase)
- IFT140 (intraflagellar transport 140)
- IHH (Indian hedgehog signaling molecule)
- INPPL1 (inositol polyphosphate phosphatase like 1)
- KAT6B (lysine acetyltransferase 6B)
- MATN3 (matrilin 3)
- MMP9 (matrix metallopeptidase 9)
- NSDHL (NAD(P) dependent 3-beta-hydroxysteroid dehydrogenase NSDHL)
- POC1A (POC1 centriolar protein A)
- RUNX2 (RUNX family transcription factor 2)
- SETBP1 (SET binding protein 1)
- SHOX (SHOX homeobox)
- SLC26A2 (solute carrier family 26 member 2)
- SLC39A13 (solute carrier family 39 member 13)
- TBX15 (T-box transcription factor 15)
- TRAPPC2 (trafficking protein particle complex subunit 2)
- TRPV4 (transient receptor potential cation channel subfamily V member 4)
- WNT3 (Wnt family member 3)
- WNT7A (Wnt family member 7A)
